Organism: Drosophila melanogaster
Source: FlyEnrichr library GO Biological Process 2018
Set type: genes annotated to a Gene Ontology biological process

Genes (17):
wls, Rab1, Flo2, teq, sona, AdipoR, tsr, mop, dor, Snx3, unc-104, Hip14, Akh, ru, Hrs, Vps35, RhoGAP92B

Gene set: positive regulation of protein secretion (GO:0050714)
